Organism: Arabidopsis thaliana
Source: Gene Ontology annotations
Aspect: biological process
Evidence codes: IBA biological aspect of ancestor; IEA electronic annotation; IEP expression pattern; IGI genetic interaction; IMP mutant phenotype

Genes annotated directly (42):
- OASA1 (O-acetylserine (thiol) lyase (OAS-TL) isoform A1): acts upstream of or within, IGI with OASB, OASC PMID:24001608
- MGH3 (male-gamete-specific histone H3): acts upstream of or within, IEP PMID:17555967
- KPL (kokopelli): acts upstream of or within, IMP PMID:20478994
- UNE16 (Homeodomain-like superfamily protein): acts upstream of or within, IMP PMID:15634699
- HTR12 (Histone superfamily protein): acts upstream of or within, IEP PMID:17555967
- AT5G18403 (Putative membrane lipoprotein): acts upstream of or within, IGI with AT5G18403, AT5G18407, AT5G48605, AT5G50423 PMID:31147494
- HAP2 (hapless 2): acts upstream of or within, IMP PMID:17079265 | involved in, IMP PMID:17079265; IMP PMID:20333238; IMP PMID:21209845
- EC1.1 (egg cell-secreted-like protein (DUF1278)): acts upstream of or within, IGI with EC1.2, EC1.3, EC1.4, EC1.5 PMID:23180860 | involved in, IEA; IBA
- UNE14 (EF hand calcium-binding protein family): acts upstream of or within, IMP PMID:15634699
- AT5G50423 (Putative membrane lipoprotein): acts upstream of or within, IGI with AT5G18403, AT5G18407, AT5G48605, AT5G50423 PMID:31147494
- AT5G18407 (Defensin-like (DEFL) family protein): acts upstream of or within, IGI with AT5G18403, AT5G18407, AT5G48605, AT5G50423 PMID:31147494
- ORC1B (origin of replication complex 1B): acts upstream of or within, IMP PMID:15634699
- UNE4 (Basic-leucine zipper (bZIP) transcription factor family protein): acts upstream of or within, IMP PMID:15634699
- UNE15 (Late embryogenesis abundant protein (LEA) family protein): acts upstream of or within, IMP PMID:15634699
- ACA9 (autoinhibited Ca(2+)-ATPase 9): acts upstream of or within, IMP PMID:15197266
- EC1.3 (Egg cell-secreted protein (DUF1278)): acts upstream of or within, IGI with EC1.1, EC1.2, EC1.4, EC1.5 PMID:23180860 | involved in, IEA; IBA
- EC1.2 (Egg cell-secreted-like protein (DUF1278)): acts upstream of or within, IGI with EC1.1, EC1.3, EC1.4, EC1.5 PMID:23180860 | involved in, IEA; IBA
- RBR1 (retinoblastoma-related 1): acts upstream of or within, IEP PMID:17555967
- UNE12 (basic helix-loop-helix (bHLH) DNA-binding superfamily protein): acts upstream of or within, IMP PMID:15634699
- NF-YA2 (nuclear factor Y, subunit A2): acts upstream of or within, IMP PMID:15634699
- AT5G48605 (Putative membrane lipoprotein): acts upstream of or within, IGI with AT5G18403, AT5G18407, AT5G48605, AT5G50423 PMID:31147494
- UNE6 (LUC7 related protein): acts upstream of or within, IMP PMID:15634699
- UNE1 (intracellular protein transporter, putative (DUF641)): acts upstream of or within, IMP PMID:15634699
- APG2 (Sec-independent periplasmic protein translocase): acts upstream of or within, IMP PMID:15634699
- UNE10 (basic helix-loop-helix (bHLH) DNA-binding superfamily protein): acts upstream of or within, IMP PMID:15634699
- NFD1 (Ribosomal protein L21): acts upstream of or within, IMP PMID:16698901
- EC1.4 (Egg cell-secreted-like protein (DUF1278)): acts upstream of or within, IGI with EC1.1, EC1.2, EC1.3, EC1.5 PMID:23180860 | involved in, IEA; IBA
- LRE (lorelei): acts upstream of or within, IMP PMID:19028964 | involved in, IBA
- GLC (HXXXD-type acyl-transferase family protein): acts upstream of or within, IMP PMID:17965055; IMP PMID:22872756
- UNE5 (thioredoxin family protein): acts upstream of or within, IMP PMID:15634699
- UNE2 (Major facilitator superfamily protein): acts upstream of or within, IMP PMID:15634699
- OASC (O-acetylserine (thiol) lyase isoform C): acts upstream of or within, IGI with OASB, OASA1 PMID:24001608 | involved in, IBA
- UNE11 (Plant invertase/pectin methylesterase inhibitor superfamily protein): acts upstream of or within, IMP PMID:15634699
- UNE17 (Subtilisin-like serine endopeptidase family protein): acts upstream of or within, IMP PMID:15634699
- EC1.5 (Egg cell-secreted-like protein (DUF1278)): acts upstream of or within, IGI with EC1.1, EC1.2, EC1.3, EC1.4 PMID:23180860 | involved in, IEA; IBA
- UNE7 (Core-2/I-branching beta-1,6-N-acetylglucosaminyltransferase family protein): acts upstream of or within, IMP PMID:15634699
- DAU2 (transmembrane protein, putative (DUF679)): acts upstream of or within, IMP PMID:30487178
- UNE9 (Cytochrome P450 superfamily protein): acts upstream of or within, IMP PMID:15634699
- OASB (O-acetylserine (thiol) lyase B): acts upstream of or within, IGI with OASC, OASA1 PMID:24001608 | involved in, IBA
- VDD (VERDANDI): acts upstream of or within, IMP PMID:20581305
- ANK6 (Ankyrin repeat family protein): acts upstream of or within, IMP PMID:21123745
- UNE18 (Oxysterol-binding family protein): acts upstream of or within, IMP PMID:15634699

Genes annotated directly: involved in, IBA (47):
- AT2G14378 (egg cell-secreted-like protein (DUF1278))
- AT2G22145 (ECA1 gametogenesis related family protein)
- AT2G22155 (ECA1 gametogenesis family protein)
- AT2G24205 (ECA1 gametogenesis related family protein)
- AT2G27315 (egg cell-secreted-like protein (DUF1278))
- AT3G03272 (prolamin-like protein (DUF1278))
- AT3G42565 (ECA1 gametogenesis related family protein)
- AT3G45245 (ECA1 gametogenesis related family protein)
- AT3G45248 (ECA1 gametogenesis related family protein)
- AT3G45252 (ECA1 gametogenesis related family protein)
- AT3G45275 (ECA1 gametogenesis related family protein)
- AT3G45285 (ECA1 gametogenesis related family protein)
- AT3G48675 (egg cell-secreted-like protein (DUF1278))
- AT4G35165 (egg cell-secreted-like protein (DUF1278))
- AT5G14995 (ECA1 gametogenesis related family protein)
- AT5G15000 (ECA1 gametogenesis family protein)
- AT5G17340 (Putative membrane lipoprotein)
- AT5G36310 (ECA1 gametogenesis related family protein)
- AT5G36320 (ECA1 gametogenesis related family protein)
- AT5G36330 (ECA1 gametogenesis related family protein)
- AT5G36340 (ECA1 gametogenesis related family protein)
- AT5G36370 (ECA1 gametogenesis related family protein)
- AT5G36480 (ECA1 gametogenesis related family protein)
- AT5G36490 (ECA1 gametogenesis related family protein)
- AT5G36500 (ECA1 gametogenesis related family protein)
- AT5G36520 (ECA1 gametogenesis related family protein)
- AT5G36540 (ECA1 gametogenesis related family protein)
- AT5G36550 (ECA1 gametogenesis related family protein)
- AT5G36657 (ECA1 gametogenesis related family protein)
- AT5G36658 (ECA1 gametogenesis related family protein)
- AT5G36659 (ECA1 gametogenesis related family protein)
- AT5G36661 (ECA1 gametogenesis related family protein)
- AT5G36662 (ECA1 gametogenesis related family protein)
- AT5G36738 (ECA1 gametogenesis related family protein)
- AT5G36739 (ECA1 gametogenesis related family protein)
- AT5G42895 (ECA1 gametogenesis related family protein)
- AT5G44495 (ECA1 gametogenesis related family protein)
- AT5G48210 (prolamin-like protein (DUF1278))
- AT5G51105 (ECA1 gametogenesis family protein (DUF1278))
- AT5G52965 (egg cell-secreted-like protein (DUF1278))
- AT5G53740 (uncharacterized protein)
- AT5G53742 (egg cell-secreted-like protein (DUF1278))
- AT5G53905 (prolamin-like protein)
- AT5G54062 (egg cell-secreted-like protein)
- AT5G60945 (ECA1 gametogenesis related family protein)
- AT5G60964 (ECA1 gametogenesis related family protein)
- CRP4 (ECA1 gametogenesis related family protein)

Further genes annotated to more specific terms (3):
AT1G09157, AT3G02360, GEX2

GO term: double fertilization forming a zygote and endosperm
Fertilization where one of the two sperm nuclei from the pollen tube fuses with the egg nucleus to form a 2n zygote, and the other fuses with the two polar nuclei to form the 3n primary endosperm nucleus and then develops into the endosperm. The ploidy level of the 2n zygote and 3n primary endosperm nucleus is determined by the ploidy level of the parents involved. An example of this component is found in Arabidopsis thaliana.
Identifier: GO:0009567
Synonyms: double fertilization
Parent terms: is a fertilization
Child terms with annotated genes: fusion of sperm to egg plasma membrane involved in double fertilization forming a zygote and endosperm (6)
